Set: Ghrelin
Species: Homo sapiens
Database: Enrichr library PhenGenI Association 2021
Set type: genes mapped to variants associated with a trait
Resource: https://www.ncbi.nlm.nih.gov/gap/phegeni

Genes (47):
- EEF1A1P27 (eukaryotic translation elongation factor 1 alpha 1 pseudogene 27)
- BORCS5 (BLOC-1 related complex subunit 5)
- FRY (FRY microtubule binding protein)
- CCN1 (cellular communication network factor 1)
- RNF150 (ring finger protein 150)
- FUCA2 (alpha-L-fucosidase 2)
- SEC14L5 (SEC14 like lipid binding 5)
- TTC7A (tetratricopeptide repeat domain 7A)
- KIRREL3 (kirre like nephrin family adhesion molecule 3)
- LINC00938 (long independently transcribed non-coding RNA 938)
- CXXC4 (CXXC finger protein 4)
- LAMC3 (laminin subunit gamma 3)
- ATP5MC1P5 (ATP synthase membrane subunit c locus 1 pseudogene 5)
- DGKH (diacylglycerol kinase eta)
- TNS1 (tensin 1)
- CBLN4 (cerebellin 4 precursor)
- ARHGAP22 (Rho GTPase activating protein 22)
- PGAM5P1 (PGAM family member 5, mitochondrial serine/threonine protein phosphatase pseudogene 1)
- FEM1C (fem-1 homolog C)
- ABCB5 (ATP binding cassette subfamily B member 5)
- TRQ-TTG9-1 (tRNA-Gln (anticodon TTG) 9-1)
- ENC1 (ectodermal-neural cortex 1)
- GRIA1 (glutamate ionotropic receptor AMPA type subunit 1)
- RPS27P10 (ribosomal protein S27 pseudogene 10)
- RMST (rhabdomyosarcoma 2 associated transcript)
- TRC-ACA1-1 (tRNA-Cys (anticodon ACA) 1-1)
- LOC102724475
- ERBB4 (erb-b2 receptor tyrosine kinase 4)
- TACR3 (tachykinin receptor 3)
- ZNHIT6 (zinc finger HIT-type containing 6)
- ZFP36L2 (ZFP36 like 2 zinc finger CCCH-type)
- ANO6 (anoctamin 6)
- RPL12P4 (ribosomal protein L12 pseudogene 4)
- ARHGEF28 (Rho guanine nucleotide exchange factor 28)
- TRI-TAT2-1 (tRNA-Ile (anticodon TAT) 2-1)
- DENND4C (DENN domain containing 4C)
- FIBCD1 (fibrinogen C domain containing 1)
- RORA (RAR related orphan receptor A)
- TMEM232 (transmembrane protein 232)
- ATP9B (ATPase phospholipid transporting 9B)
- ZC3H11D (zinc finger CCCH-type containing 11D)
- SGCZ (sarcoglycan zeta)
- COL18A1 (collagen type XVIII alpha 1 chain)
- OXR1 (oxidation resistance 1)
- PPIAP24 (peptidylprolyl isomerase A pseudogene 24)
- PRICKLE2-AS1 (PRICKLE2 antisense RNA 1)
- COL24A1 (collagen type XXIV alpha 1 chain)
